Transcription factor: EGR3 (early growth response 3) (part 3 of 8)
Species: Homo sapiens
Database: UniBind robust binding sites
Method: ChIP-seq peaks with a well-placed motif match, within 1000 bases of a transcription start site; from most of the collection's experiments

Genes with a site, most supported first, continued:
MTIF3, ENSG00000289827, LNX2, ENSG00000186184, GSX1, PDX1, LINC00543, CDX2, FLT3, PAN3, ENSG00000261485, FLT1, ENSG00000279393, POMP, ENSG00000289569, SLC46A3, POM121L13P, ENSG00000277227, MTUS2, SLC7A1, UBL3, LINC00572, ENSG00000232117, LINC00385, ENSG00000215049,
KATNAL1, LINC00426, ENSG00000289302, ENSG00000225039, UBE2L5, HMGB1, AL353648.1, USPL1, ENSG00000237879, ENSG00000236094, ENSG00000286286, HSPH1, B3GLCT, FRY, AL138708.1, ENSG00000237637, BRCA2, ZAR1L, N4BP2L1, N4BP2L2, PDS5B, KL, STARD13, STARD13-AS, RFC3,
RNU5A-4P, ENSG00000280431, NBEA, LINC00445, DCLK1, CCDC169, CCDC169-SOHLH2, SPART-AS1, SPART, CCNA1, SERTM1, RFXAP, ENSG00000236711, SMAD9, ENSG00000232378, ALG5, EXOSC8, SUPT20H, TRPC4, ENSG00000287477, UFM1, LINC00571, FREM2, PROSER1, NHLRC3,
LHFPL6, COG6, LOC124903255, AZU1P1, ENSG00000230710, ENSG00000215483, ENSG00000288542, RLIMP1, MRPS31, SLC25A15, SUGT1P3, WBP4, KBTBD6, KBTBD6-DT, KBTBD7, MTRF1, NAA16, RGCC, VWA8, VWA8-AS1, DGKH, AKAP11, ENSG00000233259, ENOX1, AL162713.2,
CCDC122, LACC1, ENSG00000226519, SMIM2-AS1, ENSG00000230731, SERP2, ENSG00000280357, TSC22D1, ENSG00000225727, NUFIP1, GPALPP1, GTF2F2, TPT1, ENSG00000170919, SLC25A30, ENSG00000251015, COG3, ERICH6B, CBY2, SIAH3, ZC3H13, CPB2-AS1, LCP1, LRRC63, RUBCNL,
LRCH1, ESD, SUCLA2, SUCLA2-AS1, NUDT15, MED4, ITM2B, RB1, RB1-DT, RCBTB2, AL157813.1, ENSG00000289900, FNDC3A, AL161421.1, MLNR, CDADC1, ENSG00000288743, CAB39L, SETDB2, PHF11, RCBTB1, ENSG00000176882, EBPL, KPNA3, AL136301.1,
SPRYD7, TRIM13, MIR3613, ENSG00000176124, DLEU2, ENSG00000275559, ENSG00000276089, ST13P4, RNASEH2B, ENSG00000233672, ENSG00000289894, FAM124A, INTS6, INTS6-AS1, WDFY2, DHRS12, ENSG00000231856, TMEM272, ENSG00000285444, ATP7B, ALG11, NEK5, LOC101929657, NEK3, MRPS31P5,
THSD1, CKAP2, CKAP2-DT, ENSG00000290856, ENSG00000250299, ENSG00000273784, SUGT1, SUGT1-DT, ENSG00000288765, ENSG00000223815, TDRD3, LINC00355, PCDH9, ELL2P3, KLHL1, ATXN8OS, DACH1, BORA, MZT1, DIS3, PIBF1, KLF5, RNU6-66P, KLF12, TBC1D4,
COMMD6, UCHL3, ENSG00000261553, LMO7, LMO7-AS1, LOC124903183, AC000403.1, CLN5, ENSG00000283208, FBXL3, MYCBP2-AS1, MYCBP2, LOC127898562, SLAIN1, MIR3665, EDNRB, OBI1-AS1, POU4F1, OBI1, RBM26, RBM26-AS1, NDFIP2, NDFIP2-AS1, SPRY2, ENSG00000226683,
SLITRK5, MIR4500HG, MIR17HG, GPC5, GPC6, AL354811.1, ENSG00000289878, TGDS, GPR180, RN7SL585P, SOX21, SOX21-AS1, ENSG00000287635, ENSG00000289887, ABCC4, DZIP1, DNAJC3, DNAJC3-DT, UGGT2, HS6ST3, OXGR1, MBNL2, RAP2A, AL442067.3, AL356580.1,
IPO5, FARP1, STK24, ENSG00000224418, SLC15A1, DOCK9, UBAC2, UBAC2-AS1, RN7SKP9, MIR623, TM9SF2, ENSG00000203441, CLYBL, AL137139.2, ZIC2, PCCA, ENSG00000274605, GGACT, TMTC4, ENSG00000289594, NALCN-AS1, NALCN, FGF14, TPP2, TEX30,
BIVM, ERCC5, LINC00460, EFNB2, ARGLU1, ENSG00000272274, NALF1, AL359436.1, LIG4, ABHD13, IRS2, ENSG00000279965, LOC101927712, COL4A2, COL4A1, COL4A2-AS1, RAB20, NAXD, NAXD-AS1, CARS2, ING1, PRECSIT, ANKRD10, ARHGEF7, ARHGEF7-AS2,
AL353704.1, TUBGCP3, AL139384.2, ATP11A, ENSG00000274922, AL356752.1, MCF2L, ENSG00000235280, ENSG00000289354, AL356740.2, AL356740.3, F10-AS2, PROZ, CUL4A, LAMP1, GRTP1-AS1, GRTP1, ADPRHL1, ENSG00000233613, DCUN1D2, SLC9D1, TFDP1, TMEM255B, GAS6, GAS6-DT,
RASA3, CDC16, UPF3A, CHAMP1, TTC5, AL356019.1, CCNB1IP1, TEP1, OSGEP, APEX1, PIP4P1, PNP, ENSG00000259060, ANG, RNASE4, ENSG00000259171, RNASE1, SLC39A2, LOC101929718, NDRG2, AL161668.2, RNASE7, RNASE8, ZNF219, TMEM253,
AL161668.1, HNRNPC, SUPT16H, LOC107984643, SNORD9, CHD8, TOX4, RAB2B, METTL3, SALL2, TRAV2, TRAV12-2, TRAV39, AC244502.3, TRDJ2, TRAJ57, TRAJ56, TRAJ39, TRAJ30, TRAJ29, TRAJ22, TRAJ21, TRAJ8, TRAJ7, TRAJ1,
DAD1, ABHD4, AC243965.2, LOC100421646, OXA1L, OXA1L-DT, MRPL52, LRP10, REM2, RBM23, ENSG00000237054, PRMT5, PRMT5-DT, HAUS4, MIR4707, AJUBA, ENSG00000258457, ENSG00000259132, ENSG00000280129, C14orf93, PSMB5, CDH24, LOC105370705, ACIN1, C14orf119,
ENSG00000288931, SLC7A8, RNF212B, HOMEZ, BCL2L2, PPP1R3E, PABPN1, SLC22A17, EFS, NGDN, ENSG00000273618, ZFHX2, AP1G2, JPH4, ENSG00000259334, DHRS4L2, DHRS4L1, AL136419.3, CARMIL3, CPNE6, PCK2, NRL, DCAF11, PSME1, EMC9,
RNF31, PSME2, ENSG00000259529, IRF9, IPO4, AL136295.17, TM9SF1, ENSG00000288820, AL136295.6, CHMP4A, ENSG00000254692, GMPR2, NEDD8, NEDD8-MDP1, RABGGTA, AL096870.6, AL096870.8, DHRS1, NOP9, ADCY4, NFATC4, NYNRIN, KHNYN, CBLN3, SDR39U1,
ENSG00000258744, STXBP6, NOVA1, NOVA1-DT, FOXG1, LINC01551, ENSG00000257126, LINC02282, AL135878.1, RNU6-1234P, PRKD1, ENSG00000287142, SYF2P1, SCFD1, COCH, AP4S1, STRN3, HECTD1, HEATR5A, HEATR5A-DT, DTD2, ENSG00000203546, NUBPL, ENSG00000257155, ENSG00000258474,
AL352984.1, ARHGAP5, ENSG00000258655, RNU6-7, RNU6-8, AL161665.2, NPAS3, EGLN3, SPTSSA, EAPP, SNX6, RPL23AP8, CFL2, BAZ1A-AS1, SRP54, ENSG00000258704, ENSG00000151327, PPP2R3C, PRORP, ENSG00000258790, PSMA6, NFKBIA, INSM2, RALGAPA1, ENSG00000258300,
BRMS1L, AL162311.3, LINC00609, MBIP, AL132857.1, NKX2-1, ENSG00000257520, NKX2-8, PAX9, SLC25A21, SLC25A21-AS1, RNU6-273P, MIPOL1, FOXA1, TTC6, SEC23A, SEC23A-AS1, GEMIN2, TRAPPC6B, PNN, PNN-AS1, ENSG00000258671, MIA2, MIA2-AS1, FBXO33,
LOC105370460, LRFN5, DORIP1, ENSG00000258633, KLHL28, TOGARAM1, PRPF39, PRPF39-DT, FKBP3, MIS18BP1, MDGA2, RPS29, RN7SL1, LRR1, ENSG00000258568, ENSG00000278009, RPL36AL, MGAT2, DNAAF2, POLE2, KLHDC1, KLHDC2, NEMF, RN7SL2, AL627171.1,
ENSG00000282885, ARF6, ENSG00000289531, VCPKMT, SOS2, L2HGDH, DMAC2L, CDKL1, AL359397.1, MAP4K5, ATL1, SAV1, ENSG00000289866, ENSG00000288855, NIN, AL133485.3, PYGL, TRIM9, TMX1, FRMD6, ENSG00000258537, GNG2, NID2, PTGER2, ENSG00000289424,
TXNDC16, GPR137C, ERO1A, PSMC6, STYX, GNPNAT1, GNPNAT1-DT, FERMT2, AL352979.4, ENSG00000258503, DDHD1, DDHD1-DT, AL365295.1, BMP4, CDKN3, CNIH1, GMFB, CGRRF1, SAMD4A, ENSG00000285774, GCH1, SOCS4, WDHD1, MAPK1IP1L, LGALS3,
DLGAP5, FBXO34, FBXO34-AS1, AL158801.3, ATG14, KTN1, KTN1-AS1, PELI2, AL138995.1, AL161757.3, ENSG00000258592, AP5M1, EXOC5, NAA30, CCDC198, SLC35F4, ARMH4, ACTR10, ARID4A, PSMA3-AS1, TOMM20L, ENSG00000258658, TIMM9, KIAA0586, DACT1,
DAAM1, JKAMP, L3HYPDH, RTN1, LRRC9, AL133299.1, DHRS7, PPM1A, C14orf39, AL049874.3, SIX1, SIX4, MNAT1, TRMT5, SLC38A6, PRKCH, LINC03033, LINC01303, HIF1A, ENSG00000258777, HIF1A-AS3, SNAPC1, ENSG00000186369, AL390816.2, KCNH5,
PPP2R5E, ENSG00000261242, WDR89, LOC105370532, SGPP1, SYNE2, ESR2, AL161756.1, MTHFD1, ENSG00000234911, AL122035.2, AKAP5, ZBTB25, ZBTB1, HSPA2, HSPA2-AS1, ENSG00000289290, PLEKHG3, SPTB, ENSG00000288779, CHURC1-FNTB, CHURC1, RAB15, FNTB, MIR4706,
MAX, FUT8, ENSG00000276116, GPHN, AL359232.1, PALS1, ATP6V1D, EIF2S1, TMEM229B, PLEKHH1, PIGH, ARG2, VTI1B, RDH11, ZFYVE26, RAD51B, ZFP36L1, ENSG00000289626, ACTN1, ENSG00000289180, DCAF5, EXD2, GALNT16, AL359317.1, SLC39A9,
ERH, PLEKHD1, CCDC177, SUSD6, SRSF5, SMOC1, SLC8A3, ENSG00000259033, COX16, ADAM21, SYNJ2BP, SYNJ2BP-COX16, MED6, TTC9, TTC9-DT, ENSG00000259115, MAP3K9, MAP3K9-DT, ENSG00000275630, PCNX1, AC004825.2, AC004817.3, SIPA1L1, RGS6, AC004828.2,
DCAF4, ENSG00000176043, LOC100420966, ZFYVE1, RBM25, ENSG00000258813, PSEN1, PAPLN, ENSG00000252839, ENSG00000133961, ACOT2, AC005225.2, DNAL1, PNMA1, MIR4505, MIDEAS, MIDEAS-AS1, PTGR2, ENSG00000258653, ZNF410, COQ6, FAM161B, BBOF1, ENTPD5, ALDH6A1,
LIN52, AC005519.1, ABCD4, SYNDIG1L, AC005479.1, NPC2, ISCA2, LTBP2, FCF1, AREL1, YLPM1, DLST, RPS6KL1, PGF, EIF2B2, MLH3, ACYP1, ZC2HC1C, NEK9, AL049780.2, TMED10, AL691403.2, AF111167.1, ENSG00000289340, FOS,
ENSG00000259687, JDP2, ENSG00000259319, ENSG00000289918, FLVCR2, TTLL5, ERG28, TGFB3, GPATCH2L, AC016526.4, ESRRB, VASH1, ENSG00000258569, ANGEL1, RPL22P2, AF111169.2, ENSG00000288762, IRF2BPL, AC007686.3, ENSG00000289347, LINC02288, CIPC, ENSG00000259164, ZDHHC22, AC007375.3,
TMEM63C, POMT2, GSTZ1, TMED8, SAMD15, AHSA1, VIPAS39, ISM2, SPTLC2, SNW1, SLIRP-OT1, ADCK1, NRXN3, CEP128, ENSG00000284959, AL136040.2, GTF2A1, STON2, SEL1L, FLRT2, FLRT2-AS1, GALC, KCNK10, SPATA7, ENSG00000258983,
PTPN21, ZC3H14, EML5, TTC8, FOXN3, FOXN3-AS1, TDP1, EFCAB11, ENSG00000259053, PSMC1, NRDE2, ENSG00000275198, CALM1, LINC00642, AL096869.3, ENSG00000258935, AL139193.1, TTC7B-AS2, ENSG00000287663, TTC7B, LINC02321, RPS6KA5, DGLUCY, AL135818.1, GPR68,
CCDC88C, ENSG00000258446, CCDC88C-DT, PPP4R3A, ENSG00000278342, TC2N, FBLN5, TRIP11, ATXN3, CPSF2, NDUFB1, SLC24A4, RIN3, LGMN, GOLGA5, LINC02833, CHGA, ITPK1, LYSET, MOAP1, ENSG00000259066, UBR7, GON7, BTBD7, UNC79,
COX8C, PRIMA1, ENSG00000279593, FAM181A, FAM181A-AS1, CCDC197, OTUB2, DDX24, IFI27L1, IFI27L2, PPP4R4, SERPINA1, ENSG00000289541, AL132990.1, ENSG00000273259, AL049839.3, SERPINA3, ENSG00000258805, GSC, ENSG00000285205, AL390254.1, DICER1, DICER1-AS1, ENSG00000258615, CLMN,
LINC02292, SYNE3, GLRX5, SNHG10, SCARNA13, AL133467.2, AL133467.4, TCL1B, TUNAR, BDKRB2, ENSG00000258691, ENSG00000258793, ATG2B, GSKIP, AK7, PAPOLA, ENSG00000260806, LINC02299, AL137786.3, ENSG00000258511, AL132796.2, AL162151.1, ENSG00000235785, ENSG00000289137, SETD3,
HHIPL1, CYP46A1, EML1, EVL, DEGS2, YY1, ENSG00000258982, MIR6764, ENSG00000258504, AL157871.6, SLC25A29, SLC25A47, WARS1, WDR25, BEGAIN, LINC00523, MEG3, MIR770, AL117190.2, ENSG00000225746, SNORD112, MIR370, LINC02285, AL355836.2, LINC02314,
DIO3, DIO3OS, MIR1247, ENSG00000258404, LINC00239, ENSG00000289049, PPP2R5C, AL118558.3, ENSG00000289482, DYNC1H1, HSP90AA1, WDR20, MOK, ZNF839, CINP, TECPR2, ANKRD9, MIR4309, ENSG00000289862, RN7SL546P, RCOR1, RPL23AP11, TRAF3, CDC42BPB, EXOC3L4,
TNFAIP2, ENSG00000259717, ENSG00000289917, ENSG00000259374, RPL21P13, EIF5, ENSG00000291313, MARK3, TRMT61A, ENSG00000260285, RNU7-160P, BAG5, COA8, ENSG00000256500, KLC1, AL049840.5, ZFYVE21, XRCC3, ENSG00000270591, PPP1R13B, PPP1R13B-DT, ATP5MJ, MIR203A, MIR203B, KIF26A,
ENSG00000289840, LINC02691, RNU6-684P, TMEM179, AL583722.3, MIR4710, INF2, ADSS1, SIVA1, AKT1, ZBTB42, ENSG00000279140, VESTAR, CEP170B, PLD4, AHNAK2, CLBA1, CDCA4, GPR132, LOC124903398, JAG2, NUDT14, ENSG00000257622, BTBD6, BRF1,
PACS2, ENSG00000279495, TEX22, CRIP2, TEDC1, TMEM121, MIR8071-2, ENSG00000253364, ENSG00000253755, IGHEP1, IGHD6-25, IGHD6-19, IGHD6-13, IGHD1-14, IGHD6-6, ENSG00000254279, IGHV4-28, IGHV4-30-2, IGHV4-34, IGHV4-39, IGHV4-55, IGHV4-59, IGHV3-72, IGHV4-80, IGHVIII-82,
CHEK2P2, NBEAP4, HERC2P2, ENSG00000276141, ENSG00000290399, ENSG00000259425, ENSG00000291163, NIPA1, NIPA2, CYFIP1, TUBGCP5, ENSG00000274099, GOLGA6L2, MKRN3, UBE3A, MIR4715, ATP10A, ENSG00000286884, GABRB3, GABRA5, GABRG3, OCA2, ENSG00000248334, GOLGA8M, ENSG00000291258,
APBA2, AC174469.1, NSMCE3, ENTREP2, LCIIAR, TJP1, AC022613.2, AC111152.2, ENSG00000260174, LINC02249, WHAMMP4, ENSG00000289083, ENSG00000289397, ARHGAP11B-DT, ARHGAP11B, FAN1, MTMR10, ENSG00000259720, TRPM1, LINC02352, LINC03034, KLF13, ENSG00000277500, OTUD7A, CHRNA7,
ARHGAP11A, ENSG00000262728, ARHGAP11A-SCG5, FMN1, LOC105370759, RYR3, RYR3-DT, ENSG00000259287, AVEN, EMC7, PGBD4, KATNBL1, EMC4, SLC12A6, LPCAT4, GOLGA8A, ENSG00000259917, ENSG00000261559, GOLGA8B, GJD2, GJD2-DT, ZNF770, DPH6, DPH6-DT, CDIN1,
ENSG00000259280, MEIS2, AC078909.1, ENSG00000288808, AC078909.2, LINC01852, SPRED1, RASGRP1, ENSG00000175779, ENSG00000259269, THBS1, FSIP1, LOC105370941, GPR176, GPR176-DT, EIF2AK4, SRP14, SRP14-DT, ENSG00000259409, BMF, BUB1B, ENSG00000137843, ANKRD63, PLCB2, INAFM2,
CCDC9B, DISP2, ENSG00000289148, AC013356.4, KNSTRN, IVD, BAHD1, CHST14, RPUSD2, KNL1, RAD51, RAD51-AS1, RMDN3, GCHFR, C15orf62, DNAJC17, ZFYVE19, SPINT1, SPINT1-AS1, RHOV, ENSG00000274798, VPS18, ENSG00000251161, CHAC1, INO80,
EXD1, CHP1, OIP5-AS1, ENSG00000285920, NDUFAF1, RTF1, ITPKA, LTK, RPAP1, TYRO3, LOC105370791, MAPKBP1, JMJD7-PLA2G4B, JMJD7, AC020659.2, PLA2G4B, MIR4310, SPTBN5, EHD4, PLA2G4D, CAPN3, ZNF106, SNAP23, HAUS2, LRRC57,
ENSG00000285942, STARD9, ENSG00000260282, CDAN1, TTBK2, UBR1, TMEM62, CCNDBP1, AC068724.1, LOC124903478, EPB42, TGM5, MAPDA, LCMT2, TUBGCP4, ZSCAN29, TP53BP1, MAP1A, RNU6-554P, PDIA3, CATSPER2P1, ELL3, SERF2, ENSG00000262560, MFAP1,
WDR76, FRMD5, GOLM2, ENSG00000289277, CTDSPL2, ENSG00000259595, EIF3J, EIF3J-DT, SPG11, B2M, PATL2, TRIM69, RNU1-78P, SORD, AC051619.6, SHF, AC051619.7, AC051619.8, SLC28A2-AS1, AC051619.11, AFG2B, SLC30A4, ENSG00000179362, BLOC1S6, ENSG00000260170,
SQOR, LOC105370802, SEMA6D, LOC124900354, ENSG00000259572, SLC12A1, MYEF2, CTXN2, ENSG00000259235, DUT, DUT-AS1, FBN1, FBN1-DT, CEP152, ENSG00000259700, SHC4, EID1, SECISBP2L, GALK2, COPS2, ENSG00000259467, MIR4716, DTWD1, FAM227B, SLC27A2,
RNU6-94P, GABPB1, ENSG00000244879, GABPB1-IT1, AHCYP7, USP8, TRPM7, LOC128092252, SPPL2A, AP4E1, ENSG00000273674, TIPE3, CYP19A1, GLDN, AC020891.1, DMXL2, LYSMD2, TMOD2, TMOD3, MAPK6, LEO1, MAPK6-DT, GNB5, ENSG00000259577, MYO5C,
ENSG00000231169, MYO5A, ARPP19, ATOSA, ENSG00000287500, ONECUT1, RAB27A, AC018926.2, PIGB, PIGBOS1, CCPG1, PIERCE2, PYGO1, ENSG00000285805, PRTG, NEDD4, ENSG00000230183, RFX7, TEX9, MNS1, ZNF280D, LINC03065, TCF12, ENSG00000285253, TCF12-DT,
LINC00926, LINC01413, CGNL1, AC025271.4, GCOM1, MYZAP, POLR2M, ALDH1A2, ENSG00000259285, AC084781.1, AC018904.2, ADAM10, ENSG00000286897, MINDY2, MINDY2-DT, SLTM, RNF111, CCNB2, MYO1E, FAM81A, GTF2A2, BNIP2, ENSG00000259238, DDX18P2, FOXB1,
ENSG00000289162, AC009654.1, ANXA2, ICE2, RORA-AS1, RORA, ENSG00000259591, ENSG00000259675, VPS13C, ENSG00000259251, C2CD4B, ENSG00000291297, TLN2, ENSG00000259370, TPM1, ENSG00000259498, AC087612.1, LACTB, RPS27L, RAB8B, APH1B, CA12, AC007950.2, USP3, USP3-AS1,
HERC1, DAPK2, SNX1, SNX22, PPIB, CSNK1G1, PCLAF, ENSG00000259316, TRIP4, AC100830.2, AC100830.3, OAZ2, RBPMS2, PIF1, PLEKHO2, ENSG00000249240, AC069368.2, ANKDD1A, SPG21, MTFMT, SLC51B, AC013553.3, RASL12, PDCD7, CLPX,
CILP, PARP16, IGDCC3, HACD3, SLC24A1, INTS14, DENND4A, RAB11A, MIR4311, MEGF11, DIS3L, DIS3L-AS1, TIPIN, MAP2K1, SNAPC5, MIR4512, ZWILCH, RPL4, SMASR, SMAD3, ENSG00000259347, SMAD3-AS1, AAGAB, IQCH, C15orf61,
IQCH-AS1, MAP2K5, MAP2K5-DT, SKOR1, AC009292.2, ENSG00000261702, PIAS1, CALML4, CLN6, ENSG00000260007, ENSG00000260657, ITGA11, CORO2B, MIR4312, NOX5, EWSAT1, AC027088.2, GLCE, PAQR5, PAQR5-DT, KIF23-AS1, KIF23, RPLP1, ENSG00000245750, ENSG00000259215,
ENSG00000289525, TLE3, LINC02205, AC009434.1, LINC02204, SALRNA2, UACA, LRRC49, LARP6, KRT8P9, THAP10, THSD4, CT62, THSD4-AS1, NR2E3, MYO9A, SENP8, ENSG00000260173, PKM, PARP6, CELF6, ENSG00000273025, HEXA, HEXA-AS1, ENSG00000260729,
ENSG00000261423, LOC646665, LOC100420930, AC100827.4, BBS4, HIGD2B, ADPGK, NEO1, ENSG00000259650, HCN4, NPTN, CD276, INSYN1, ENSG00000260469, LOXL1-AS1, STOML1, PML, RN7SL429P, ISLR2, ISLR, STRA6, CCDC33, CCDC33-AS1, AC090826.2, ENSG00000286696,
SEMA7A, UBL7, UBL7-DT, ENSG00000260103, LOC124900366, AC012435.3, ARID3B, AC100835.1, EDC3, CYP1A1, CSK, MIR4513, LMAN1L, CPLX3, ULK3, SCAMP2, MPI, FAM219B, COX5A, RPP25, SCAMP5, PPCDC, ENSG00000260483, PRMT2IP, AC113208.5,
TRCG1P, ENSG00000260104, COMMD4, NEIL1, MIR631, MAN2C1, ENSG00000260274, SIN3A, PTPN9, SNUPN, ENSG00000260235, IMP3, AC105020.6, SNX33, CSPG4, ENSG00000246877, LOC101929408, AC019294.3, MIR4313, ENSG00000187812, ENSG00000291009, UBE2Q2, FBXO22, NRG4, TMEM266,
ETFA, ISL2, SCAPER, RCN2, ENSG00000259565, PSTPIP1, TSPAN3, HMG20A, PEAK1, LINGO1, LINGO1-AS1, LINGO1-AS3, CSPG4P13, ENSG00000214646, ENSG00000290666, ADAMTS7P3, ENSG00000290667, AC104758.2, TBC1D2B, SH2D7, CIB2, IDH3A, ACSBG1, DNAJA4, DNAJA4-DT,
SKIC8, AC090607.5, CRABP1, IREB2, HYKK, PSMA4, CHRNA5, CHRNA3, ENSG00000259555, CHRNB4, ENSG00000261303, LOC646938, ADAMTS7, MORF4L1, CTSH, RASGRF1-AS1, RASGRF1, ANKRD34C, TMED3, MINAR1, MTHFS, AC015871.7, ST20-MTHFS, ENSG00000288604, ZFAND6,
FAH, ARNT2, ARNT2-DT, ENSG00000258010, ABHD17C, CEMIP, MESD, TLNRD1, ENSG00000277782, CFAP161, IL16, ENSG00000286488, STARD5, LOC105370921, ENSG00000259692, MEX3B, EFL1, SAXO2, ADAMTS7P1, ENSG00000290944, GOLGA6L9, UBE2Q2P6, ENSG00000290946, RPS17, ENSG00000278013,
ENSG00000284803, CPEB1, ENSG00000260836, CPEB1-AS1, AP3B2, SNHG21, AC105339.6, WHAMM, AC022558.2, HOMER2, C15orf40, ENSG00000288850, BTBD1, MIR4515, TM6SF1, AC024270.5, HDGFL3, BNC1, SH3GL3, ADAMTSL3, ENSG00000259404, ENSG00000259609, ENSG00000291062, UBE2Q2P11, ENSG00000259774,
UBE2Q2P12, LOC102724135, ENSG00000230373, ENSG00000291260, UBE2Q2P1, LINC00933, ZSCAN2, ENSG00000254779, LOC105370947, ENSG00000291159, WDR73, NMB, AC115102.1, SEC11A, ZNF592, ALPK3, ENSG00000286505, PDE8A, ENSG00000259317, ENSG00000291212, AKAP13, MIR7706, KLHL25, AGBL1, ENSG00000261077,
AGBL1-AS1, NTRK3, MRPS11, MRPL46, DET1, ENSG00000173867, LINC01586, AEN, ISG20, ACAN, HAPLN3, MFGE8, ENSG00000259350, ABHD2, AC013565.3, FANCI, POLGARF, POLG, POLG-DT, ENSG00000279708, MIR9-3HG, AC133637.2, LOC105371031, TICRR, ENSG00000259615,
KIF7, WDR93, PEX11A, ARPIN, ARPIN-AP3S2, ZNF710, AC087284.1, ZNF710-AS1, U7, IDH2, ENSG00000259685, RN7SL346P, SEMA4B, GDPGP1, CIB1, ENSG00000284626, TTLL13, ENSG00000261147, NGRN, ENSG00000275674, ENSG00000270322, AC091167.5, ENSG00000214433, ZNF774, IQGAP1,
CRTC3, LINC01585, BLM, CRTC3-AS1, LOC105370969, RN7SL363P, FURIN, MAN2A2, UNC45A, HDDC3, RCCD1, ENSG00000258384, PRC1-AS1, PRC1, VPS33B, VPS33B-DT, AC068831.6, ENSG00000284946, SV2B, AC127520.1, SLCO3A1, ST8SIA2, AC091544.2, FAM174B, ENSG00000258741,
AC106028.2, AC106028.4, ENSG00000272888, ENSG00000289200, ENSG00000288872, CHD2, MIR3175, ENSG00000258611, RGMA, ENSG00000288991, AC108457.1, ENSG00000257060, MCTP2, LETR1, NR2F2-AS1, AC012409.1, NR2F2, ENSG00000259275, FAM149B1P1, ARRDC4, AC022523.1, FAM169BP, ENSG00000259424, PGPEP1L, LUNAR1,
SYNM, ENSG00000259475, AC022819.1, TTC23, LRRC28, HSP90B2P, AC015660.2, ENSG00000259341, ENSG00000279846, MEF2A, LYSMD4, RN7SL484P, ENSG00000259655, ENSG00000259356, ADAMTS17, CERS3, LINS1, ASB7, ALDH1A3, AC090907.3, ENSG00000259755, AC019254.2, CHSY1, SELENOS, SNRPA1,
SNRPA1-DT, PCSK6, PCSK6-AS1, ENSG00000259464, TM2D3, ENSG00000289028, TARS3, ENSG00000259236, WASH3P, WASIR2, POLR3K, SNRNP25, RHBDF1, MPG, NPRL3, HBM, HBAP1, HBA1, ENSG00000290010, HBQ1, LUC7L, FAM234A, ENSG00000286901, ARHGDIG, AXIN1,
MRPL28, PGAP6, RPL23AP5, NME4, DECR2, RAB11FIP3, AL023881.1, PRR35, PIGQ, NHLRC4, ENSG00000282907, WFIKKN1, METTL26, MCRIP2, ENSG00000228201, RHOT2, STUB1, STUB1-DT, METRN, ANTKMT, HAGHL, CIAO3, MSLN, MIR662, ENSG00000279136,
MSLNL, RPUSD1, CHTF18, GNG13, AL023882.1, LMF1, SOX8, CEROX1, AC009041.1, SSTR5, SSTR5-AS1, CACNA1H, ENSG00000260403, ENSG00000259910, TPSG1, TPSAB1, TPSD1, TPSP1, TPSP2, UBE2I, AC120498.9, AL031714.1, BAIAP3, TSR3, GNPTG,
UNKL, UNKL-AS1, UQCC4, ENSG00000279930, CCDC154, CLCN7, TMEM204, CRAMP1, JPT2, MAPK8IP3, AL031710.2, MRPS34, EME2, NUBP2, SPSB3, HAGH, FAHD1, LINC00254, ENSG00000289722, HS3ST6, MSRB1, NDUFB10, RPS2, ENSG00000255198, ENSG00000255513,
SNORA78, TBL3, ENSG00000277602, NOXO1, GFER, SYNGR3, AC005606.2, NPW, NHERF2, NTHL1, TSC2, MIR6511B1, PKD1, MIR3180-5, RAB26, CASKIN1, MLST8, PGP, E4F1, DNASE1L2, AC009065.1, ECI1, ENSG00000260778, RPS16P7, ABCA3,
ABCA17P, CCNF, ENSG00000260874, TEDC2-AS1, TBC1D24, AC106820.4, ATP6V0C, ENSG00000259784, AMDHD2, MIR3178, PDPK1, ENSG00000215154, LOC652276, ENSG00000260565, KCTD5, ENSG00000279901, SRRM2, SRRM2-AS1, ELOB, AC092117.1, PRSS33, ZG16B, PRSS22, AC003965.2, LOC101929566,
FLYWCH2, ENSG00000289222, FLYWCH1, KREMEN2, PAQR4, PKMYT1, AC004233.3, AC004233.1, ENSG00000289281, CLDN9, BICDL2, MMP25, LOC124900372, IL32, AC108134.3, ZSCAN10, LOC124903629, ZNF205, AC108134.2, ZNF200, MEFV, LINC00921, ENSG00000290183, ZNF263, TIGD7,
ZNF75A, ZNF174, ZSCAN32, NAA60, ZNF597, ENSG00000263212, C16orf90, RPL18P12, IFT38, ENSG00000278942, AC004494.1, NLRC3, SLX4, DNASE1, TRAP1, CREBBP, ADCY9, LOC105371062, SRL, LINC01569, TFAP4, ENSG00000288935, GLIS2, GLIS2-AS1, PAM16,
VASN, CORO7-PAM16, CORO7, HMOX2, NMRAL1, AC023830.3, CDIP1, UBALD1, MGRN1, ENSG00000261442, MIR6769A, NUDT16L1, DNAAF8, ANKS3, ZNF500, AC020663.2, SMIM22, ROGDI, GLYR1, UBN1, PPL, SEC14L5, C16orf89, ALG1, EEF2KMT,
AC026458.2, ENSG00000285567, ENSG00000260338, RBFOX1, TMEM114, METTL22, ABAT, ENSG00000140650, TMEM186, ENSG00000260350, CARHSP1, CARHSP1-DT, USP7, HAPSTR1, AC087190.3, GRIN2A, ATF7IP2, AC027277.2, EMP2, NUBP1, ENSG00000289073, AC133065.1, DEXI, CLEC16A, AC007220.2,
AC007220.1, SOCS1, PRM3, LOC124900380, RMI2, LOC105371083, ENSG00000262703, LOC101927131, LITAF, SNN, TXNDC11, ENSG00000262420, ZC3H7A, AC010654.1, RSL1D1, ENSG00000263307, GSPT1, SNX29, ENSG00000260488, ENSG00000241641, ENSG00000175604, AC109597.2, CPPED1, SHISA9, ENSG00000262801,
MRTFB, ENSG00000262470, AC130650.1, MIR193BHG, RN7SL274P, PARN, BFAR, PKD1P3, AC138932.2, MIR3180-1, PDXDC1, AC138932.5, NTAN1, RRN3, ENSG00000260735, NPIPP1, ENSG00000290396, PKD1P6, AC126763.1, MIR3180-4, BMERB1, NDE1, MARF1, MIR484, AF001548.2,
CEP20, ABCC1, XYLT1, ENSG00000259929, PKD1P5, AC126755.3, MIR3180-3, ENSG00000290383, RPS15A, ARL6IP1, ENSG00000260342, SMG1, ENSG00000260352, TMC7, COQ7, COQ7-DT, ENSG00000260430, ITPRIPL2, ENSG00000261427, SYT17, LOC124903658, AC130456.1, ENSG00000280265, TMC5-AS1, GDE1,
CCP110, VPS35L, KNOP1, IQCK, GPRC5B, GPR139, ACSM5, THUMPD1, REXO5, ERI2, DCUN1D3, LYRM1, LDAF1, DNAH3, AF001550.1, CRYM, ABCA15P, ENSG00000169246, SMG1P3, ENSG00000291073, ENSG00000258186, METTL9, RRN3P1, UQCRC2, AC092119.2,
MOSMO, SDR42E2, EEF2K, POLR3E, CDR2, CDR2-DT, SMG1P1, RRN3P3, ENSG00000291060, HS3ST2, LOC107984851, USP31, SCNN1G, SCNN1B, COG7, LOC124903667, CCNYL7, GGA2, UBFD1, EARS2, NDUFAB1, PALB2, DCTN5, AC008870.3, CHP2,
ENSG00000279756, PRKCB, CACNG3, RBBP6, LINC01567, TNRC6A, AC008731.1, ARHGAP17, ENSG00000260714, ENSG00000262587, LCMT1P1, LINC02175, LCMT1, LCMT1-AS1, ZKSCAN2, ZKSCAN2-DT, HS3ST4, C16orf82, KDM8, IL4R, AC106739.1, IL21R, KATNIP, GTF3C1, GSG1L,
RNY1P10, XPO6, SBK1, AC138904.3, CLN3, ENSG00000261832, APOBR, NUPR1, SGF29, AC020765.2, SULT1A2, SULT1A1, ATXN2L, AC145285.3, AC133550.2, TUFM, SH2B1, AC133550.3, ATP2A1, ATP2A1-AS1, RABEP2, CD19, NFATC2IP, LAT, ENSG00000291188,
AC009093.2, ENSG00000284685, ENSG00000289080, AC009093.4, AC009093.6, ENSG00000198106, ENSG00000289029, ENSG00000260413, NPIPB11, ENSG00000205534, ENSG00000279583, SLC7A5P1, ENSG00000288632, QPRT, SPN, C16orf54, AC009133.3, KIF22, PRRT2, ENSG00000238045, ENSG00000280893, ENSG00000281348, MVP, CDIPT, CDIPTOSP,
AC120114.2, SEZ6L2, ASPHD1, KCTD13, ENSG00000247735, TMEM219, TAOK2, HIRIP3, INO80E, DOC2A, TLCD3B, LOC112694756, ALDOA, PPP4C, TBX6, YPEL3, YPEL3-DT, MAPK3, CORO1A, ENSG00000261416, SMG1P5, CD2BP2, ENSG00000260219, TBC1D10B, ZNF48,
ZNF771, DCTPP1, SEPHS2, ZNF768, ENSG00000278922, ZNF747, ZNF747-DT, ENSG00000261459, ZNF764, ZNF688, AC002310.2, ZNF785, AC093249.2, ZNF689, ENSG00000289491, ENSG00000260678, ENSG00000261680, ENSG00000288983, PRR14, FBRS, SRCAP, SRCAP-AS1, PHKG2, RNF40, CFAP119,
ENSG00000280211, ZNF629, AC106886.3, MIR762HG, MIR4519, BCL7C, MIR762, FBXL19, FBXL19-AS1, ORAI3, ENSG00000261487, SETD1A, AC135048.3, HSD3B7, ENSG00000279196, STX1B, STX4, ZNF668, ZNF646, PRSS53, VKORC1, ENSG00000255439, ENSG00000280160, BCKDK, KAT8,
AC135050.5, PRSS8, PRSS36, FUS, PYCARD, PYCARD-AS1, ITGAM, ITGAX, ENSG00000261245, ITGAD, AC093520.1, ZNF843, AC026471.4, ARMC5, AC026471.1, TGFB1I1, ENSG00000280132, RUSF1, RUSF1-DT, AC074050.2, CLUHP3, KRABD5, ZNF267, ENSG00000261727, ENSG00000260584,
ENSG00000259987, DUX4L47, AC023824.1, LOC112268173, AC018558.1, ENSG00000269622, RNA5SP407, RNA5SP406, RNA5SP408, RNA5SP409, RNA5SP410, RNA5SP413, LINC02167, RNA5SP411, RNA5SP412, RNA5SP417, RNA5SP416, RNA5SP419, RNA5SP422, RNA5SP421, RNA5SP420, RNA5SP423, LOC100421259, SHCBP1, VPS35,
ORC6, ENSG00000260782, HDIP1, GPT2, DNAJA2, DNAJA2-DT, NETO2, PHKB, ITFG1, RNA5SP425, LINC02192, AC096996.3, LONP2, SIAH1, ENSG00000260688, N4BP1, ENSG00000289119, LOC105371240, ENSG00000287469, CBLN1, SYNAGE, ZNF423, MRPS21P8, CNEP1R1, ACTG1P16,
HEATR3, ENSG00000259843, TENT4B, ADCY7, BRD7, AC007493.2, NKD1, NOD2, CYLD, CYLD-AS1, MIR3181, LINC02168, AC025810.1, LINC02128, SALL1, LOC105371256, TOX3, CHD9NB, CHD9, MPHOSPH10P1, ENSG00000261804, RBL2, AKTIP, RPGRIP1L, FTO,
ENSG00000280392, IRX3, ENSG00000245694, MTND5P34, RN7SL841P, IRX6, AC007336.2, MMP2, LPCAT2, SLC6A2, ENSG00000228695, CES1P1, CES5A, AMFR, OGFOD1, NUDT21, BBS2, MT2A, MT1F, MT1X, ENSG00000259827, NUP93, NUP93-DT, HERPUD1, NLRC5,
CPNE2, ENSG00000260148, ENSG00000279019, RSPRY1, PSME3IP1, ARL2BP, PLLP, CX3CL1, CCL17, CIAPIN1, COQ9, POLR2C, DOK4, CCDC102A, ADGRG1, AC018552.3, DRC7, KATNB1, ENSG00000288753, AC092118.2, KIFC3, LOC388282, USB1, ZNF319, MMP15,
ENSG00000260545, CFAP20, ENSG00000260927, CSNK2A2, CFAP263, GINS3, AC009118.2, ENSG00000260186, NDRG4, SETD6, ENSG00000289004, CNOT1, GOT2, ENSG00000245768, CDH8-AS1, CDH11, BEAN1, BEAN1-AS1, ENSG00000260851, TK2, AC010542.4, CKLF, CKLF-CMTM1, CMTM1, AC010542.5,
ENSG00000289353, CMTM3, CMTM4, DYNC1LI2, DYNC1LI2-DT, TERB1, NAE1, CA7, PDP2, ENSG00000288854, RRAD, CIAO2B, CES2, CES4A, CBFB, PHAF1, B3GNT9, TRADD, FBXL8, NOL3, MATCAP1, E2F4, FBXL9P, TMEM208, PLEKHG4,
LRRC36, KCTD19, ZDHHC1, HSD11B2, AC009061.1, ATP6V0D1, ATP6V0D1-DT, RIPOR1, AC027682.6, AC027682.2, AC027682.3, AC027682.4, ENSG00000280214, CTCF, CARMIL2, ACD, PARD6A, ENKD1, C16orf86, GFOD2, TSNAXIP1, RANBP10, CENPT, THAP11, NUTF2,
EDC4, PSKH1, ENSG00000261884, LCAT, SLC12A4, DPEP3, DPEP2, DUS2, DDX28, NFATC3, AC020978.6, ESRP2, PLA2G15, SLC7A6, SLC7A6OS, PRMT7, RNU4-30P, ENSG00000279693, SMPD3, AC099521.3, ZFP90, LOC124903808, CDH3, CDH3-AS1, CDH1,
RNA5SP429, TANGO6, HAS3, UTP4, CHTF8, DERPC, SNTB2, VPS4A, PDF, NIP7, COG8, TERF2, CYB5B, NFAT5, MIR1538, NQO1, NQO1-DT, NOB1, WWP2, CLEC18A, ENSG00000290459, PDXDC2P-NPIPB14P, PDXDC2P, ENSG00000290709, PDPR,
CLEC18C, ENSG00000247228, EXOSC6, AARS1, DDX19B, ENSG00000260537, DDX19A, DDX19A-DT, ST3GAL2, RNU6-23P, RPS27P26, FCSK, COG4, SF3B3, IL34, ENSG00000279569, MTSS2, ENSG00000260156, VAC14-AS1, ENSG00000279123, VAC14, HYDIN, CMTR2, LOC102723786, CALB2,
ENSG00000261348, ZNF23, ENSG00000247324, ZNF19, CHST4, TAT-AS1, MARVELD3, PHLPP2, AC009097.4, AP1G1, ATXN1L, ENSG00000279592, ZNF821, IST1, DHODH, DHX38, TXNL4B, ZFHX3-AS1, LINC01572, ZFHX3, ENSG00000261227, PSMD7, PSMD7-DT, AC009053.2, PDPR2P
